Organism: Homo sapiens
Source: Harmonizome dataset TargetScan Predicted Nonconserved microRNA Targets
Set type: microRNA
Association: target gene-microRNA associations predicted using nonconserved miRNA seed sequences
Measurement: association by computational motif search

Genes (527):
WBP11 CLEC6A MBP ZBTB1 FOXJ2 DCSTAMP FAM221A ATF1 ABCA13 ZXDC CD1E CKS2 DYNC2I1 IFT54 AP5M1 ZNF273 TMSB15B ALKBH2 ZNF41 MRE11 RBM7 VPS54 TMEM126A RNF13 CTSK
MAK PLSCR5 MCIDAS CRABP2 SFTPA2 MTNAP1 B3GAT1 ABCE1 CLDN10 ACVR2A ZNF587 MTMR4 EDNRB DTWD2 TADA3 UBXN8 MACO1 CCR2 SPIDR PTPRJ RELN ITPR1 NEMP2 KIAA0825 STK26
ZNF367 MAGEB16 NGF RAB11FIP2 HS3ST3A1 OTOGL YTHDF1 ZNF654 MTCP1 COL15A1 PICALM HADH ELL2 APLP2 ETV1 TRAT1 NALCN ZNF417 LSM8 ALG2 NR2C1 LATS2 LRCH1 SAXO6 ERMP1
GSDME BEX2 MICU3 ARL13B NTM MTFR1 CAPRIN1 ZFP69 TMEM163 SLC67A2 TIGD7 KLRG1 UNC13C TDRD6 FBXL3 TMC1 RNF111 CCDC144NL CEBPG RETREG1 PLEKHA1 EIF2AK3 C1orf141 KLB RPP14
GDF6 FAM81A TBC1D9 NR6A1 BTF3 TMSB15A SH3YL1 PPHLN1 PVR FLG2 ZNF507 PAGE5 BMP2K STK4 NPFFR2 CD300A PAX9 SPRING1 SCML1 PLPP5 FNBP1L SERBP1 MYO1H CNTNAP3 JMY
TTC39B TENT2 RABL3 FNDC3B TCP1 COL5A2 ARSK RBBP9 TMCC3 ZYG11B GTF2E1 GUCY1B1 C2CD4B SLC9A6 SCML2 KIF3A PROSER1 TMED2 SUB1 TSEN2 NAT1 PRR14L BRDT MRTFB SCAND3
ZFP36L1 PLGRKT RNF138 RAD17 UFL1 AGGF1 ZBTB5 FSAF1 CREB3L2 UPF1 TNFSF4 FCMR LIPT1 LEKR1 SNAI2 KNTC1 PTPN20 SLC30A1 TTF2 SLC6A6 ABCA12 ZNF627 ZNF134 GUCA1B EIF5A2
IL17RB MDH1 ERCC6L2 CHUK ACBD3 RPS16 SLC25A53 COX14 TJP2 MAP6 PHIP CYP17A1 CAPN14 CTSV HIGD1A EPHA5 SLC20A1 RPGR DBT TMEM196 TDO2 USP45 DOCK2 TNFSF13B ZNF251
RFK ABCA10 LCLAT1 ABCC9 C1QTNF7 FGD6 PANK3 HOXD3 CPSF7 USB1 KCNB2 GPR75 PGD RUVBL1 DTNA ZNF91 PTPN12 GLIPR1L2 PTGS2 RAB40B THUMPD1 DNTTIP1 EPS8 DDX21 SENP2
PHF12 POLR3GL PDSS2 GCC2 CCL23 ADPRS ATF2 CLIP1 GAPVD1 BTBD1 DUS4L DIS3 LUC7L2 SH3TC2 UIMC1 ACTR10 C7orf57 COG6 TRMT5 PSME4 EPS15L1 EEA1 NFAT5 ZNF492 PIWIL4
PAPPA DENND1B CCN2 PSIP1 DOCK9 NTN4 CSTF3 CENPC FGG COL13A1 SLC25A24 UNC45B RPF1 SPIN3 NLRP3 SUSD4 CNMD DPPA3 MFSD1 STON1 PPP4R3A PCYOX1 RPP30 PNPLA8 B3GLCT
PDE1A PEX3 NCAM1 CDCA7L C3orf70 SMARCB1 CATSPERT SELENOT SMC4 FXYD3 CDCA7 HERC4 ARMCX5 VSTM4 ERMAP ARHGAP28 NCK1 IER3IP1 RRP15 ZNF248 RNF149 ARHGAP21 PDCD2 KIF22 MAGEC2
R3HDM1 MAP4 STMP1 POU2AF3 ANKRD40 LZTFL1 CXCR4 SLC35F5 FAN1 DCLK1 TRNT1 RAD21 ATG3 TMEM169 GRIK2 ADAMTS7 RGPD5 PPAT KBTBD3 PPP3R2 CLSTN2 SLITRK6 HNRNPH2 USP42 UBA6
MYOZ2 TXK ZNF189 SLC28A2 USP48 ITGAV DDHD1 HTR1F RGPD6 GORAB HPGD MPP7 PTPRE HLTF PURA RGPD8 RGPD4 FUBP1 DDX46 SETD2 PHTF2 PCDH20 SNRPE EXOC5 ARNT2
EDN3 KNSTRN RGS5 OOSP2 MMUT UBAP1 RNF20 ARL5B MLLT10 ROR1 ROCK2 ZDBF2 TOPAZ1 FGFR1OP2 NECAB1 ZNF23 RELL1 MSMO1 HAPSTR1 UBA2 SYCE2 APLF CLDN12 SLC38A10 RTP1
RNF14 LAMB4 RAB27B GALNT9 MAGEC1 CHMP4B IPMK RNF2 TRUB1 F5 LMBRD2 RALGAPB CRIM1 VWA5A ACADL XRN2 MAGEH1 MACF1 BORA ST6GALNAC3 TJP1 ZNF347 EIF1AY C5orf24 SGO1
CR1 TMC2 UGT8 RRS1 ETV7 GJA1 HTR5A TCHHL1 N4BP2L2 CDC42 PROM1 ASB15 PPP1R12B MARCHF7 SLC7A6OS CCN1 N4BP2 SPMIP2 SQLE PIEZO2 DSP FNIP2 NOXRED1 BZW1 NRSN1
ZNF124 HECTD2 MEGF10 PCNP ATP4B PHF6 FUBP3 WDR47 SEC24A SORBS1 CTSC SGPL1 CPN2 MAN1C1 CCDC73 KCNS2 CAMSAP2 CLK1 TAF4 AHDC1 DNAJC27 ANKRD18A KCNJ13 RAB18 CNST
ZBTB41 WTAP ZNF260 PCDH7 FBXW8 BMP3 ABHD17B DRC8 YEATS2 TM6SF1 ERICH5 SNX21 PHKA2 TMEM107 NET1 PER2 PGM2 TMEM120B ABCD2 KLF8 SKIDA1 SAG MCM9 PPP6R2 KCTD10
ZNF43 ZNF419 TP53INP1 GTPBP3 SDCBP IARS1 WDR89 DNMT3A NSD3 RIOX2 RUNX1T1 TLL1 STAMBP AKAP1 CCDC6 JAML FGD5 LY75 TRIM37 RADX TXNDC15 CYBRD1 GPR180 SRBD1 LPAR1
PTAR1 WSB1 FTH1 C8orf44-SGK3 INTS7 FKBP5 SGK3 ZNF436 MYOM1 CLGN TMT1A ABCC6 SACM1L PLEKHG1 GAREM1 ILDR1 KIF5B SLC9B2 SMAD9 KDM3A RAP2A SLC15A5 MARK1 NOL8 MLH3
TUT7 PPFIBP1

Set: hsa-miR-548g
microRNA 548g. microRNAs (miRNAs) are short (20-24 nt) non-coding RNAs that are involved in post-transcriptional regulation of gene expression in multicellular organisms by affecting both the stability and translation of mRNAs. miRNAs are transcribed by RNA polymerase II as part of capped and polyadenylated primary transcripts (pri-miRNAs) that can be either protein-coding or non-coding. The primary transcript is cleaved by the Drosha ribonuclease III enzyme to produce an approximately 70-nt stem-loop precursor miRNA (pre-miRNA), which is further cleaved by the cytoplasmic Dicer ribonuclease to generate the mature miRNA and antisense miRNA star (miRNA*) products. The mature miRNA is incorporated into a RNA-induced silencing complex (RISC), which recognizes target mRNAs through imperfect base pairing with the miRNA and most commonly results in translational inhibition or destabilization of the target mRNA. The RefSeq represents the predicted microRNA stem-loop. [provided by RefSeq, Sep 2009] (NCBI Entrez Gene Database, 100313938)
Link: http://www.targetscan.org/cgi-bin/targetscan/vert_70/targetscan.cgi?mirg=hsa-miR-548g
